# Lymphocyte Migration (GO:0072676)

Organism: Homo sapiens
Source: Enrichr library GO Biological Process 2026
Set type: genes annotated to a Gene Ontology biological process
Resource: http://www.geneontology.org/

Genes (21):
CXCL17, GPR15, CKLF, ZAP70, GPR15LG, GPR25, CRTAM, MSN, RET, GNAI1, SAA1, CCR6, NEDD9, MYO1G, GATA3, MSMP, CCL20, TBX21, ADAM8, S1PR1, CCL3
